METHYL 2,5-DIHYDROXYBENZOATE
Homo sapiens, Probes & Drugs

Targets (6):
- CA1 (carbonic anhydrase 1): biochemical pActivity 6.09
- CA12 (carbonic anhydrase 12): biochemical pActivity 6.08
- CA14 (carbonic anhydrase 14): biochemical pActivity 6.1
- CA2 (carbonic anhydrase 2): biochemical pActivity 6.11
- CA7 (carbonic anhydrase 7): biochemical pActivity 5.08
- CA9 (carbonic anhydrase 9): biochemical pActivity 6.08
